Organism: Homo sapiens
Source: Probes & Drugs

Targets (5):
- MGAT2 (alpha-1,6-mannosyl-glycoprotein 2-beta-N-acetylglucosaminyltransferase): biochemical pActivity 4.7
- MOGAT3 (monoacylglycerol O-acyltransferase 3): inhibitor; biochemical pActivity 7.04; cellular pActivity 6.69
- PPARG (peroxisome proliferator activated receptor gamma): biochemical pActivity 5.4
- MGAT1 (alpha-1,3-mannosyl-glycoprotein 2-beta-N-acetylglucosaminyltransferase): biochemical pActivity 4.83
- MGAT3 (beta-1,4-mannosyl-glycoprotein 4-beta-N-acetylglucosaminyltransferase): biochemical pActivity 7.02; cellular pActivity 6.69

Compound: PF-06471553
